Oceanobacter kriegii: curated Gene Ontology annotations
Source: UniProt-GOA
Evidence codes: EXP inferred from experiment

type II site-specific deoxyribonuclease activity (molecular function, GO:0009036)
- okrAIR (Type II restriction enzyme OkrAI): enables, EXP PMID:20833632
